Organism: Homo sapiens
Source: TFLink, small- and large-scale evidence

Targets (1590):
PPP1R7, VPS53, FDFT1, IRAG2, POFUT2, ARFGEF1, EGLN3, TMED6, ARHGEF12, TAPBPL, TIMM23B, RAG1, IL1RAP, KCNK15, NKTR, HECTD3, LETM1, WDR19, ZNF852, ICAM4, SFTA2, SULF2, SIN3A, IGHV1-2, TNFRSF17,
SCGB1A1, DDIT4L, CFAP298-TCP10L, FYB1, FAT4, TMBIM1, ANTXR2, SDS, NEMP1, COBL, COMMD3-BMI1, ZKSCAN2, SLC38A9, ZNF584, ART3, NARS2, CCDC47, SMTNL2, LARP1B, SREBF2, CASP2, FOXP1, PARP10, ZC3H7A, SPG7,
PRMT1, PLCD1, ADSS1, RSRC2, AIP, FAM135B, ODF2L, RACGAP1, FOXK2, SCHIP1, COL27A1, GTF3C6, KRT6A, SNRPA1, OTUD7A, OSBPL10, TMX3, DYRK4, P3H3, TMBIM4, DGLUCY, ARAP2, SH3RF2, TRIP13, GINM1,
NUBPL, MCUB, FAS, MVB12A, CPEB4, ZNF444, OXA1L, MID1, RAB33A, GPBP1L1, CDC123, ADCY2, KLHL2, PCDH15, PKMYT1, SMAD4, SULF1, SPMIP6, RDM1, SCLY, C2CD5, LRRC41, ALYREF, THSD7A, TRIM29,
EDC4, ESPN, CLEC16A, TRIP12, OAZ3, FIG4, TPP2, OR6P1, MIR9-1HG, TCF4, CLIP4, CCNB1IP1, FHIP1A, TMEM69, CASP8, HPN, RAB11FIP2, ZCCHC14, PPM1D, SNF8, POLN, AFF4, ITGA2, TBC1D8, DCAF5,
TESK1, LSAMP, CYP4B1, SMARCD3, DHRS11, BMPR1B, CCT8, CRTAM, EXOC4, GLRA3, ZZEF1, STRBP, ZNF713, ATP6V1B1, SCO1, MAN1B1, FUZ, PDE8B, POU2AF2, SCEL, CLXN, TMED5, ARIH1, LILRA2, HABP4,
DSCAML1, PPFIBP2, MRPL51, TIFA, FBXL17, PTAR1, CCDC30, RXYLT1, MRPL35, PTP4A1, PRLHR, H4C1, MRPS16, SMIM10L1, FAM110B, ZNHIT2, RPL18A, MED21, NADK2, RO60, HELB, DPP8, PRR23C, SMCHD1, ORAI1,
ANKS6, STX12, R3HDM2, RGS22, RBM39, AP4E1, EMB, DRC9, EMP3, FAF2, TEX9, MUC5B, FAM32A, COL11A1, HEXB, GNAI2, FAM174B, BTK, NPAS3, C3orf38, SUN1, SHCBP1, RALYL, ESPL1, MEF2A,
ZNF827, TBC1D23, SLC35F5, CPA6, EPB41L1, MAPK8IP2, ACAA2, TRAC, APOL3, EP300, STRN3, IL18R1, UVSSA, ST3GAL6, TCF7, MGRN1, TPT1, HIVEP2, PARP6, PCCB, ZNF574, IDH3A, PHKA2, TPM1, BRD4,
HMGCLL1, DEPDC5, DCK, OR9A4, AKAP13, PSMF1, MVP, PAG1, MACF1, FAF1, SH2B3, TOMM40L, PDE4D, GOLM2, SNAPC5, C1D, CEMIP, UBAC2, VSTM2A, CYP2A13, CENPT, ASXL1, NTM, EPS8L1, ZEB2,
HHAT, INPPL1, SLC49A3, PPFIBP1, CDC14A, TBC1D15, MZB1, AKR1B1, HERC5, BTN3A2, BZW1, MPC1, LYST, AGRN, ACBD5, KARS1, PLEKHG3, IL1R2, REV1, UACA, ADH1B, USP33, TUBA1A, BBS2, ENTPD5,
UBAP1L, ANK2, KDM5A, PNLDC1, ATP5MC3, GCA, NUCKS1, PSMG4, ATP8A1, MYEF2, PPP2CA, ING3, ANKRD12, DGCR8, AFAP1L1, ANGEL2, KCNMB3, FRRS1, CFAP221, GNG3, RSAD1, FAM168A, CUL9, LDAH, PEBP1,
PRKCH, HID1, CHD6, MATR3, ARK2N, SH2D1A, AK9, AGBL4, LPCAT2, PAK2, ITM2A, H3C1, KLKB1, ATG7, HECW1, ARMC1, HDHD2, IRF3, HTRA4, GGPS1, ELOVL7, ABI2, ELF2, ARFGAP3, SMARCA5,
CDK14, PHLDB2, TCF12, ARHGAP25, VDR, OR2M4, MON2, VAMP4, CDKN2C, AGBL2, ANKRA2, RASSF5, PSMD1, OBSL1, BCL2L12, TECRL, ZNF585B, GABRA6, GDE1, OTUD4, NOP58, SNRNP27, VWA1, COPB1, PNRC2,
ADGRG7, METTL5, C11orf24, ZFAND2A, SPATA13, NBAS, PTPN6, APPL2, BPGM, RBM19, ATF7-NPFF, AXDND1, RPL7L1, PRELID3B, KCNT1, DKKL1, TRIM56, ADGRA3, RBAK, FBXW2, SGIP1, GRTP1, TANGO2, DENND2B, MACROH2A1,
SCFD1, LAMB2, DMXL1, DUSP22, ZNF776, NXF5, ATXN3, GMPR2, SCOC, SEMA4A, RPL28, RHOH, TRAPPC3L, ZNF91, AGBL1, MRPS31, ZNF610, CEP43, BHLHE41, PACSIN2, POMGNT1, GSTZ1, ACOX3, ATP10B, ZNF174,
AGAP3, PRR5L, SPSB2, CCNDBP1, USP29, SLC51A, ARFRP1, GRHPR, MYH9, STIM1, XPO7, GREB1L, TOM1, UROS, CCNK, DAW1, CYP2U1, FCMR, PCK2, AHCTF1, GIPR, DHX29, SPHK2, KLHL28, FGD3,
MIR1915HG, GBF1, PHLPP2, PPP2R2B, CLIP1, LDLR, DDHD2, CNTNAP2, CAMK4, GNPTAB, PAXBP1, MYOF, IQCE, OR5M1, PPP2R5A, ZCWPW2, ST18, MAPK1IP1L, SPTBN4, PCSK1, AQP4, L3MBTL3, TBC1D16, ADPGK, SKIC8,
ARRB1, TP53BP2, CDHR2, WNT8A, SLC52A1, CCNJL, COG8, NCAM2, CCDC34, METTL15, ZNF320, DMRTA1, CCL8, CCND2, CDC5L, MTUS1, ACVR2A, RABGGTB, C17orf75, SERTAD3, ZNF445, DUT, STING1, ARMC6, ICMT,
ZDHHC16, RNF25, CTPS1, U2SURP, CCDC180, TMEM204, TRPM1, TLR10, MAN2A1, TRIOBP, LTA4H, RGL2, DNAJB4, PXYLP1, CCDC93, CREB1, SEPTIN4, ADAM17, LIMS1, IGLV3-16, AP1S1, TJP3, CDC42EP4, MED24, NCAPD3,
GDAP1, CPT1A, POLR1B, EIF4ENIF1, TXN, PARP2, MIPOL1, CPNE4, LPCAT1, CISH, SUPT3H, EIF3E, RSBN1L, PSTK, SLC9A7, ATXN2, MRPS15, ZC3HC1, LATS2, CSF3R, KRTAP12-2, EHBP1L1, CAP1, SETD5, FGFBP2,
FANCA, BPIFA1, TMCO4, GULP1, FNTA, HERC4, MARCOL, TLE2, ZNF862, TEFM, NLK, MMP28, EMX1, PRRC2A, SLC38A1, ANKRD52, OSBPL3, NSD3, GRM7, ATP6V0A1, ATF7IP, DEFB123, ARID4B, PAX6, PRKCSH,
TRIM3, TRPM8, METAP1, ZBTB17, KIN, FXYD6, SKAP2, SPAG9, REV3L, GPA33, CCM2, RBBP7, DENND4A, METTL6, NT5C, ANTXR1, AMBP, GABBR2, NDUFA2, ROBO3, PLAG1, AURKA, PPP2R3A, EIF3B, XG,
XCL1, THAP7, MED25, OR1L8, MAPKAP1, TATDN1, KDM6A, CEACAM19, PARP8, ALG11, NEB, OMA1, RAD52, RAB33B, RBM4B, NWD1, POLQ, KIAA0753, RNF130, CAPN2, APBB1IP, LRRC24, CPLANE1, ZNF808, THADA,
C11orf40, GLP2R, KCNH8, DLG5, DNAH11, ATF7IP2, C1orf21, RIOX2, C1S, SHPRH, CNTN1, MAD2L1, A2ML1, RASSF4, TOGARAM1, NKD1, ITPR2, SOD2, RNF145, MTF2, CCDC191, PTK2, ZDHHC17, RSAD2, NUP98,
HARBI1, ADAMTS18, SPNS2, CYRIB, GGH, GPRASP3, CTCFL, SGSM2, ARID1B, KLHL26, ZNF385B, SLF1, UBE2D3, TMPRSS11F, LRCH3, ARMC2, DHCR7, B4GALNT2, YLPM1, XPNPEP3, ZNF133, TMEM167A, CENPS-CORT, LTC4S, TMEM68,
VILL, LYSMD3, ITFG1, FANCD2OS, TXNL4B, MYADM, DMTF1, RIIAD1, MESP2, EZH2, IL18, ZNF451, GPI, HGFAC, PKD2L2, C3orf85, LILRA1, FBXO5, UGT1A1, CCT6B, TTK, PLK1, BCL3, STK24, CDK8,
SMOC1, ZBTB25, UBE4B, PTH, SLC36A1, CD58, BSCL2, ATP5MC2, RPL18, XPR1, CD200R1L, OSGEPL1, PPM1L, STYK1, RBM17, NCOA7, PROKR1, ERBB3, FAP, GALNT11, TMEM165, GALNT9, KIFC1, OR8G1, CASTOR3P,
DEAF1, TMEM183A, MTHFD2, TMEM229B, FBXW7, ABLIM2, ZNF816, IL7R, MYO10, CMYA5, CDK12, SPAG4, TRAJ35, OR14K1, NDC80, MRPL13, PPP1CC, ATOH7, GRM6, IGLV6-57, ETS1, SATB1, LMO7, C15orf61, PTPN4,
LIPT2, GPNMB, TUBD1, LPAR1, TRAV10, ERH, EPN1, NDUFA11, MTHFD2L, FMN1, PHPT1, KLHL27, SRGAP3, SLC7A6, NR1H3, SCIN, ZNF383, RESP18, LAMA4, PCSK7, TCHP, ADTRP, OR11A1, ULK1, CEP350,
MRPL42, ELOVL6, CREBBP, COL1A2, SLC19A4P, ADD1, UROD, ANKRD28, C19orf18, SYNPR, ATG9B, TGM4, GLT1D1, RAB3IP, AQP5, EXOSC8, CNOT8, TRIM65, RBAK-RBAKDN, ZNF830, ZBTB16, KAT7, MTA3, IPO11, PDCD10,
LMAN2L, CNMD, TRAFD1, PI4K2B, SAXO6, PLTP, CUL2, MYOZ3, CLN8, LLGL2, CA1, ARSJ, POMT2, ASIC1, WEE2, ZIC1, GALNS, GVQW3, INTS9, TTC21B, SYT5, UTP15, TBX5, COMMD3, CNGB1,
ELMOD1, PTK7, EGLN2, NPM2, CEP76, PTEN, SPC25, IL34, SLC25A11, GRAMD2A, UBE2J2, COL16A1, XRN1, THOC7, MEGF11, GNPDA2, NCKAP1, ABRAXAS1, TTC39C, TBC1D4, DUSP19, FANCI, FLACC1, CASP10, TCEA2,
NAP1L4, YARS1, FAM53C, RERE, GMPS, BNIPL, LRRC74B, UNG, KRTAP20-3, TAGAP, ZNF644, COPB2, ASPH, FBXL5, DNTTIP1, TASOR2, XPO1, KCNMB1, TLE4, SMYD3, PCF11, ADD3, EIF4B, ST3GAL5, RDX,
ATE1, NLRC3, CTDSP1, RWDD4, NEIL1, FRMD6, BLTP1, ZNF655, CBFA2T2, LRRIQ1, TSPAN8, LOXL3, C2orf72, DYNC2H1, NIPBL, DLGAP3, REXO2, PDE12, KPNA5, JADE2, UPF1, P3H4, CPNE8, TEX56P, RPSA,
CAPRIN2, STAT3, FAAP24, LCMT1, PRPSAP2, DTHD1, MAPKAPK3, ATP6V1H, OBSCN, SKP1, PSMD11, WWC2, AKT3, DIAPH1, CEPT1, DKC1, CDK20, EEF1G, ATP23, KDM1B, DOK1, CNIH3, ODF1, SH3BGR, TCP1,
KRT18, MGA, RIMKLB, ART4, SLC25A28, VCAN, RNF2, CD3G, GLO1, ITPR1, GAS2L3, TRRAP, SLC25A36, ERC1, SNX11, ZNF639, ARHGEF17, TPRG1, BMERB1, FAM13C, ZEB1, TLCD3B, TAF15, ZFHX4, PAQR4,
KLK3, TBX15, CTNNA1, ANKRD27, SIVA1, ELL2, UBL7, FICD, ABHD3, KCNAB2, PDXDC1, ASB15, MAST1, MARCHF7, DGKA, AKNAD1, SCN2B, PACRGL, CREB3L2, ACSM6, THUMPD1, PIP5K1A, TRAPPC8, PGAM5, FAM47E,
SCMH1, FYN, MFSD1, VSIG1, ZNF700, PRMT8, CPAMD8, SPMIP5, CBLN2, DERL2, VPS13B, MAU2, DNAH14, IFT74, CD63, KLHL7, USP34, SRRM2, RAB4B, MYZAP, POR, CD81, CLDN6, GGA1, GRIN3A,
VPS13D, STAB2, PARD6B, SPTLC2, RANBP1, STK31, ZER1, RPTOR, WDR31, HNRNPA1, RPE65, TAFA2, DAAM1, SKIC3, LDLRAD4, COG3, TAF1B, RBL2, PHOSPHO1, CDKN1B, COL20A1, CDC16, SRSF1, SMCO4, ARNT2,
CYFIP1, ZBED11, TMEM71, CFAP298, TRIM69, CGREF1, CHD3, SSBP2, APLP2, P2RY12, CBLIF, FKTN, SRSF10, IL7, ATP6AP2, TC2N, IGFBP2, SRSF4, ACAD8, PBX1, NEBL, LRRC28, SLC25A26, PARD3B, KCNJ15,
PRR34, RAB11A, OR2T6, CYP27B1, CUL4A, CLK3, TBL1XR1, SMPD1, VPS41, CSTF1, NCOA4, ELOA, PYROXD1, SH3D19, ZBTB35, NPM1, CFL1, OR4K5, TEP1, RPL27A, GPR21, ASGR2, KANK1, ARHGAP26, CDC27,
FAM91A1, RABAC1, NBEAL1, CIB1, IFT140, SLC12A2, MFN1, BOD1L1, FAM110A, ARHGEF1, NCSTN, LPIN1, GMFB, TIMM29, REEP5, THOP1, DNAJB7, HSD17B11, CENPK, ACAP2, EIF4A3, SERP1, HCK, TRIM11, MSRA,
RCE1, CFAP210, TNS1, MTCL1, SESN1, RYR3, SLC39A9, RNF114, SLX4, HMGB2, GAPDH, ZNF648, ZDHHC11, NBN, ACSL1, NPFFR2, MPPED1, ZSWIM2, EPB41L3, TNKS, CSNK1G3, ATF3, IKBKG, SRP68, PPP2R2A,
C8orf58, MYO1B, RASGEF1B, PIAS2, ST3GAL2, TPM4, DCPS, FGFR4, ISY1, PKD2L1, PDZRN3, CAPRIN1, ZNF347, MRPL18, THAP2, ACTR3, ILRUN, MAPK9, CENPN, GBA1, ZYG11B, SCAPER, GNG4, ENPP2, ZSCAN32,
TRIM25, ZSCAN5A, SPINT3, ATXN1, LHX9, NUDT7, PRPF8, MUS81, ZFC3H1, PWP1, CLIC5, ZACN, PGM3, EXT2, NEDD8-MDP1, AFP, SEMA4C, PGAP2, HMGCR, BABAM2, TNIP3, SDHA, PAAT, NDFIP1, HSPA4L,
ARHGEF7, BTAF1, RGCC, DHX8, ATP13A2, UBIAD1, IQCJ, PTGDR2, SLC30A1, CHRNB1, MTFR1, MGAT4A, R3HDM1, ATP10D, DYNC2LI1, PRXL2A, RFESD, WDR73, ZNF263, BFSP2, NLRX1, SEPTIN11, NADK, VPS51, DRAM2,
MTERF4, CACNB4, IQCJ-SCHIP1, ESYT2, GRAMD1A, ZNF641, CCT5, PRKCB, NEDD8, ATRN, CEP57, USP7, ZBTB20, APBB2, SIK3, CCDC91, RBP7, TECPR1, PARVB, LCN15, ECHDC1, NUAK1, BNIP2, PEX2, STIP1,
IL33R, RNF10, MBTPS1, VPS37B, SDR9C7, AKAP6, GATM, BRD10, FAXC, SIAE, TMEM216, ATF7, C9orf40, LGI1, NUCB2, GLB1L2, RNF213, FAM86C1P, KLHDC4, LIG1, NUP155, STX6, MTRNR2L7, ASAH1, SIL1,
DCBLD2, VPS29, ADM5, RTTN, USP19, JAM2, DTNB, LARS2, FOCAD, ACRBP, HAGHL, PKN2, PSMD5, ASXL2, MXD3, ANLN, UCHL5, NDUFB9, SH2D5, PPM1E, INTS6, EFHD1, RPL6, TRPC6, DNAJC18,
NSD2, COX7A2, SLC39A4, ATP7B, YWHAE, POLR2B, BMI1, TXNL1, ARHGDIB, ASF1B, FSIP1, ANKRD36C, FAM117B, TSPAN4, UQCRH, IL6R, IAPP, AGO3, SLC38A11, CDC42SE2, SIRT5, ZNF514, ANKRD10, VSIG10, PRSS58,
STARD3, ELF1, UBXN4, GUCA2B, SPOCK2, TCEAL9, AKAP1, FSTL1, ZNF672, RIMS2, CEP192, IDI2, TBC1D1, GORASP2, ZNF775, CILP2, ZBTB38, KLK15, ANAPC11, UQCRB, RMP64, NEXN, TEX51, NUP133, PIK3C2B,
DOCK2, FUBP1, NR3C1, ACSM5, MRPL22, SMAD3, TMEM269, PLEKHG1, MIS12, FGD4, POLD3, KNTC1, MRPL9, ESRP1, EBAG9, DDX42, NR1D2, GDPGP1, RALY, STK36, SVIP, MIER3, CS, CEP63, ERGIC3,
RAPGEFL1, DENND1C, NR2C1, ATG13, RAD51C, IGLL5, LDHA, TAB2, ITGB7, MICAL3, GLTPD2, ANAPC13, ASB3, SETD3, PLAA, H2AZ1, SLCO5A1, RHOQ, IL2RA, FAM222A, DOCK7, SPMIP1, NOS3, HDAC7, NSMCE2,
CCNC, PRKCE, GPD2, NUP205, SLC25A44, TMEM192, ZNF528, TMEM132C, PLAT, EVL, DAZAP1, XRCC4, DAG1, CATSPERD, UMODL1, FCSK, RIC8B, TEC, NECTIN1, ERCC6L2, PDZK1IP1, ADGRF1, HCN1, RPL21, G6PD,
MC1R, SMIM43, ACIN1, LRRC37A3, HDAC1, CCDC159, ANXA2, DHRS7, BCAP29, DIS3L, PLEKHA5, TRAIP, PPP2R5D, SERPINC1, MET, SAAL1, RTKN, WDR41, MLPH, TRAF3, PIK3C3, UBASH3B, ABCB9, LONP1, SPON1,
ADAM10, MDS2, PRSS21, GSKIP, ARPC1B, NCAPD2, ERCC4, ZNF311, PROCR, LUC7L3, SELENOP, OGA, EPS8L3, TTC24, GALC, ORC2, KIAA1586, ADNP2, FAM111B, ULBP2, EFCAB3, EIF2AK3, RAB3GAP1, PLAC8, MROH7,
ADH1C, CCDC88C, CEP126, IK, GSDME, PABPC4, HMBS, ZBED2, SAXO1, TMC8, FBLN5, STK10, LZTS3, APLF, KIDINS220, SELENOT, LTBP3, CLDN12, UBQLN1, SCRIB, PKN1, MPV17L2, NAPB, PHOSPHO2, GSDMC,
WASHC5, KIF6, RPS27AP5, BST2, LIF, RBPMS2, VSIR, CCP110, ARMC12, ANKIB1, RIBC2, RNF8, HIPK1, PPWD1, LRATD2, TMEM102, ADAMTSL4, CEP89, NEK10, DHX58, TCF7L2, COX7A2L, VWA8, FAM170B, DEPDC1,
CNTN5, GTPBP3, TTC27, ITSN1, LCK, TULP2, CFAP99, SCD, LRP8, MLF2, GARNL3, MCM3, P2RY2, SPAM1, NCOA1, FLVCR2, LRSAM1, MARK3, EXOC3, ZDHHC1, CRIPAK, TMEM243, PBRM1, ITGAV, FEZ2,
FKBP4, GPX4, MAP2K3, FOXG1, ZSWIM8, BTBD10, CDH8, ZNF321P, SF3B1, LRRC8B, GOLPH3L, H2AC1, CLGN, NUCB1, ZBTB2, DLGAP2, RTN4IP1, PKP4, ERC2, AFG3L2, CYB561A3, TLK2, CFAP20DC, ODAD1, UTRN,
TECTA, HSPA9, MAP7D2, SPG21, HDLBP, RNF167, SCG5, ZNF518A, TENM2, TMEM231, SPATA7, PHLPP1, SDHB, HECTD1, CENPS, SLC4A5, DCTN1, LIN7A, CDH7, KPNB1, VMAC, HTR2B, PTGIS, GALNT3, POLB,
TAL1, AHCYL2, C16orf89, HNRNPAB, FAAP100, GDPD4, FSHR, TMEM161B, RABGAP1, CDKN2A, MTDH, CEP250, IST1, EHMT1, ACACA, SMIM36, MNMIP1, CD276, SHANK2, DUS4L, OR5T3, RHBDL1, VRK1, COX6A2, PHLDA1,
RFFL, HERC1, ARL5C, CD55, UGP2, QPCT, LRRC15, CHRNA7, KPNA6, SCN4B, RUNX2, PPP5C, ROBO2, HDAC4, USP45

Transcription factor: SRCAP (Snf2 related CREBBP activator protein)
